SW1573_LUNG
Homo sapiens, Harmonizome dataset CCLE Cell Line Proteomics

Lung Adenocarcinoma cell line (Cancer Cell Line Encyclopedia)

Link: https://depmap.org/portal/cell_line/SW1573_LUNG
Set type: cell line
Association: gene-cell line associations by differential expression of genes across cell lines
Measurement: protein expression by mass spectrometry

Genes (295):
PDXP, CD36, SLC25A4, FRY, CEACAM1, CASP6, APOBEC3F, IFT57, BORCS7, SNIP1, PARP10, MROH1, NCALD, AFF4, NFKBIA, TMEM168, ACTL8, HOMEZ, ERLIN2, ZNF385A, ZBTB24, TMEM45B, ATP5IF1, STOM, TRA2A,
ALOX5, EFNB2, CEBPG, KLF16, WDTC1, SLC12A6, CAMKK2, COX6C, GPHRB, COMMD9, L3HYPDH, SLC20A2, MIDEAS, HMGXB3, ITGB8, ADAT1, MAGEA2, LRIG1, LMF2, KIAA1549, ILKAP, HSH2D, GMPPB, RNF157, CLSTN3,
YWHAQ, ZXDC, MAP4K5, PSMF1, SPINT1, FAR1, CDC42SE1, PSMD2, EXO1, PGM3, SYVN1, LRP12, MREG, KITLG, SACK1H, CPAP, SYNGR1, STOML2, C9orf78, ELP4, NEFM, XPR1, VSNL1, CXXC1, NACA4P,
PHKG2, EIF3D, TMT1B, POLG, AP3D1, LRRC59, DPYSL5, PIEZO2, CYB5R2, UCHL3, AS3MT, CORO2B, LYPLA1, ABCC2, CACNA1A, HGFAC, PGAP6, SLC38A1, TSPAN4, ERF, ACP6, GBP4, ZBTB33, FAM174A, PRKACA,
ILF2, PFN2, RBM39, LZTS3, GTPBP10, EIF3J, SEC11C, POLR2L, FRMPD3, CEP112, ACAD8, LMBRD1, TRMT2B, TOR1AIP2, LACTB2, ADAT2, GSTM1, SHANK2, TSPO, CDK9, SON, DNAJA2, EXOC8, PM20D2, PARP14,
LIG3, RFX2, ULK3, RBM14, DOCK5, ASB9, COA5, SNX12, DMXL2, RTCA, DNLZ, RHBDF1, ZFP64, ZFPM1, UBE2Z, KLHL36, RAB15, LIG1, RNASET2, MFN2, PPP1R8, NAA50, MOCS3, SDE2, WASF2,
MT1L, NUFIP1, FAM117A, PDSS1, CAPG, PDS5B, RBM19, ABHD17C, TP53, RAPGEF2, MAP4, TMEM131L, PIN4, ROS1, ASH2L, NR3C1, ARHGEF5, ACOT2, EXOSC9, CTSA, XPO6, STXBP6, MTA1, POR, MCM7,
WAC, KDM1A, TRIM27, SHPRH, CEP295, GSDME, DYNLL2, PHAX, CNTN1, SZT2, HARS2, GTPBP2, MAPK6, AKT1S1, BSG, DRG1, RPS7, RBM23, ARID4A, CPTP, RPL6, RARS1, CHM, CAPS, RAE1,
TMEM258, F2R, PAK3, MRM2, PPAN, RNF166, PIN1, RBM12, CCDC88B, GSTZ1, EIF6, PTPN11, EXOC3L4, PDLIM4, CBX4, RGN, CENPM, INTS13, CDH4, TRAK2, TTC39C, MAPK8, MAP2K6, GALNT5, INTS12,
ESRP1, PCDH7, ALKBH6, SERPINB1, TPRG1L, TICRR, CEBPB, FCF1, ILK, SLC25A32, RBFA, PIK3R3, FILIP1L, BCAT2, CDC27, ITPRID2, NUDT9, ZC3H7A, SMOC1, RPL35, ADAMTS1, NDUFB11, RFC1, DNAJC3, DCAF11,
DNAJC14, PURA, BCAP31, ATP5F1C, CNBP, MAGEC1, GSTO1, NOB1, CEP63, MRPL1, PI4KAP2, UNC5B, ACSL3, TENT2, VEZF1, C2orf76, NEDD1, PITX3, SSBP2, SNRPB, HNRNPD, SHC1, APBA1, ACVR1B, RBM26,
LAPTM4B, RNF123, LIMCH1, MPRIP, UBE2J2, AIMP1, PRKCD, ALDH6A1, PKHD1L1, SORD, KLF10, GJA1, OPHN1, SERINC3, CEP43, PMM2, COTL1, PTPRK, ARHGAP15, SMURF1
